GO term: positive regulation of NLRP3 inflammasome complex assembly
Species: Sus scrofa
Database: Gene Ontology annotations
Description: Any process that activates or increases the frequency, rate or extent of NLRP3 inflammasome complex assembly.
Identifier: GO:1900227
Synonyms: activation of NALP3 inflammasome complex assembly; positive regulation of NALP3 inflammasome complex assembly; up regulation of NALP3 inflammasome complex assembly; up regulation of NLRP3 inflammasome complex assembly; up-regulation of NALP3 inflammasome complex assembly; up-regulation of NLRP3 inflammasome complex assembly
Parent terms: is a positive regulation of protein-containing complex assembly; is a regulation of NLRP3 inflammasome complex assembly; part of positive regulation of inflammasome-mediated signaling pathway
Regulates: positively regulates NLRP3 inflammasome complex assembly
Aspect: biological process
Evidence codes: IBA biological aspect of ancestor; IEA electronic annotation; ISS sequence or structural similarity

Genes annotated directly (7):
- MYD88 (MYD88 innate immune signal transduction adaptor): involved in, IEA; ISS
- USP50 (ubiquitin specific peptidase 50): involved in, IBA; IEA
- PPP2CA (protein phosphatase 2 catalytic subunit alpha): involved in, ISS; IEA
- NEK7 (NIMA related kinase 7): involved in, IBA; IEA
- CASR (calcium sensing receptor): involved in, ISS
- TLR4 (toll like receptor 4): involved in, IEA; ISS
- TLR9 (toll like receptor 9): involved in, ISS; IEA

Genes annotated directly: involved in, IEA (17):
- TLR6 (toll like receptor 6)
- MARCHF5 (membrane associated ring-CH-type finger 5)
- LATS1 (large tumor suppressor kinase 1)
- MAVS (mitochondrial antiviral signaling protein)
- BTK (Bruton tyrosine kinase)
- PTPN22 (protein tyrosine phosphatase non-receptor type 22)
- MARK4 (microtubule affinity regulating kinase 4)
- LATS2 (large tumor suppressor kinase 2)
- KCNK6 (potassium two pore domain channel subfamily K member 6)
- GBP5 (guanylate binding protein 5)
- P2RX7 (purinergic receptor P2X 7)
- ZDHHC1 (zinc finger DHHC-type containing 1)
- ZDHHC5 (zinc finger DHHC-type palmitoyltransferase 5)
- BRCC3 (BRCA1/BRCA2-containing complex subunit 3)
- ADCY7 (adenylate cyclase 7)
- DHX33 (DEAH-box helicase 33)
- OR6A2 (olfactory receptor family 6 subfamily A member 2)
